# Dmel\CG17359 (uncharacterized protein)

Organism: Drosophila melanogaster
Source: TFLink, small- and large-scale evidence

Targets (10):
RpS3A px-RC Eph-RC Mtl CG13390-RA Eph CG5611 px CG17294 CG13390
